# NRL (neural retina leucine zipper)

Organism: Homo sapiens
Source: ChEA3 tissue library, upper GI
Content: genes co-expressed with the factor in samples of this tissue

Co-expressed genes (300):
CBY2 RYKP1 HNRNPA1P2 STRADBP1 AP000949.1 CICP9 CUBNP2 FAM90A15 FAM90A14 INSM2 FAM90A5 FAM90A9 FAM90A16 FAM90A18 FAM90A19 FAM90A3 VN1R12P RP11-613C6.4 RPS24P7 RP11-374M1.10 TSHB PTTG3P MAGEB16 RP11-751K21.1 GLIPR1L1
INS-IGF2 CTB-85P21.1 HNRNPA1P36 CTSLP8 RAG1 SNX25P1 FKBP4P1 RP11-680G24.4 RP11-613E4.5 RP11-568G11.4 SLC25A5P2 GS1-44D20.1 KLHL10 TMEM240 CTD-2647E9.1 RP11-447H19.3 MTCO1P14 PPIHP1 RP11-356M20.2 RP11-719K4.3 OR5C1 NF1P12 XXBAC-BPG181M17.5 RP11-10L12.2 RP11-554L12.2
MYH13 RPL14P5 UPF3AP1 BRD7P4 KRT8P11 LIPN KRTAP1-5 C4orf50 TDRD10 MAGEA2 XXBAC-B562F10.12 RP11-383G10.3 QRFP CALM2P2 WNT10B WDR55 PDSS1P1 LRRC74A NOP56P2 DDI2 RPL3P5 RP13-347D8.7 EIF2S2P3 CXCR1 GPR156
RP11-166J5.1 ELOBP1 RPS10P3 ANKRD30A SHISA8 GLYR1 CBX3P1 SACK1D TCEAL6 STX17 HDAC1P1 RPS4XP20 RBMX2P1 MIX23P3 RP11-106E7.1 RP11-288K12.1 AC067945.3 PPP1R26P1 FAM86GP RP11-490K7.1 NPY6RP SLC71A1 CTD-2533K21.1 RP11-47G4.1 LPAR4
BRMS1 RP4-728D4.3 LAMTOR5P1 SETP4 NPAS1 RP3-522D1.2 ACVR1 NTN5 RAB15 NAP1L1P1 RPL21P6 TM4SF19-DYNLT2B CYP2D7 RLIMP2 ARL6IP1 RP3-403A15.1 RP11-140L24.4 EEF1A1P6 UVSSA RP11-1042B17.1 RP11-162P23.2 RPS7P15 EFCAB12 GPR143 TACR2
ADAM7 BLM RCOR2 GMEB2 ENTR1 EEF1A1P33 RP11-383J24.2 SETP21 ATP5MC1P6 RPL23AP55 DSCR8 DOCK3 TMEM161BP1 MTND2P16 AHRR GAS2L1 ATP5MF-PTCD1 POR SNRPCP13 CXCL13 TCHH PMS2P10 RP11-544O24.2 CKAP5 ABCB7
MTND4P26 CTD-3138B18.4 HMGA1P2 RPL14P1 RPL29P12 ZC3H11A ZDHHC17 RP11-343B5.1 SOHLH2 URAHP RSPO4 RPL21P133 PEX6 ZGLP1 CDK14 RP5-837I24.1 ARGFX IFT140 CTC-512J12.7 PARP10 CDC20B MORF4L1P1 SETD1B RP11-588L15.1 MICALL2
SLC4A11 PPP1R16A MAB21L2 LIMS2 TRIM59 ASB5 CLIC4P1 RP11-29H23.5 SDF4 ST7 CFL1P2 AC006011.4 RHD HOXB4 GMNC TTF2 RP11-98J23.1 TNFSF13B ZBTB9 TNRC18 TMEM39A SENP3 WDR20 DEPDC1 EEF1A1P14
WFIKKN2 SLC52A2 RP11-503N18.5 ZNF962P EYA2 ARHGAP44 KCNC1 GPR84 RPS4XP14 LOXL4 RABEP2 SOX7 AASS RPS7P8 CH17-248H7.3 CDH24 FBXO3 LRATD1 RASSF3 UBE3AP2 RADX NPM3 TTC39A SNRPCP3 POLN
CHRDL2 AQP11 COL26A1 OR13I1P ADRB3 NTAN1P2 BUB1B-PAK6 IL17RC AJM1 RBSN IMPDH1P10 AC138517.6 RTN4RL1 HOXA11 ZNF517 RPL23AP35 KLHL27 HOXA10 VAMP7 NXPH4 RP11-80H5.5 QSOX2 ZPBP AC009237.8 PLAA
SMYD1 CCDC87 GTF2H4 ENGASE TARS3 NDOR1 PRC1 ABCD1 ZNF98 CH17-164J11.1 TMEM74B PAEP ITPKA BANF1P3 RP11-12M9.4 REEP4 TENT2 RP11-215P8.1 RBM28 CTD-2547L16.3 DDX43 RP11-77K12.7 ACSS2 WDR25 CDCA8
CHTF8 DDX1 C17orf100 LLNLF-173C4.1 RNPEP EFNA2 RMDN2 MTCO3P21 KRT18P38 NHLH2 MYH14 ATP5F1AP1 DAZAP1 OR7E14P ZNF350 FARP2 ATL2 CDC25B STAP1 RP3-347M6.2 DCPH1 MCAT RP4-785G19.2 ABCE1 BCL3
